GO term: N-acetyllactosamine synthase activity
Species: Gallus gallus
Database: Gene Ontology annotations
Description: Catalysis of the reaction: UDP-galactose + N-acetyl-D-glucosamine = UDP + N-acetyllactosamine.
Identifier: GO:0003945
Synonyms: UDP-galactose:N-acetyl-D-glucosamine 4-beta-D-galactosyltransferase activity
Parent terms: is a UDP-galactosyltransferase activity
Aspect: molecular function
Evidence codes: IEA electronic annotation

Genes annotated directly: enables, IEA (5):
- B4GALT4 (beta-1,4-galactosyltransferase 4)
- B4GALT3 (beta-1,4-galactosyltransferase 3)
- B4GALT1 (beta-1,4-galactosyltransferase 1)
- B4GALT2 (beta-1,4-galactosyltransferase 2)
- B4GALT5 (beta-1,4-galactosyltransferase 5)
